# Mast cell, Liver, Hepatocellular Cancer

Organism: Homo sapiens
Source: CellMarker 2.0
Tissue: Liver
Condition: Hepatocellular Cancer

Marker genes (1):
- Tryptase: experiment (PMID 32002283)

Cell Ontology: CL:0000097
Papers: A classification based on tumor budding and immune score for patients with hepatocellular carcinoma. Oncoimmunology 2020 (PMID 32002283)
